Organism: Xenopus tropicalis
Source: Gene Ontology annotations
Aspect: biological process
Evidence codes: IBA biological aspect of ancestor; IEA electronic annotation

Genes annotated directly (3):
- hmces (5-hydroxymethylcytosine binding, ES cell specific): involved in, IBA
- lig3 (ligase III, DNA, ATP-dependent): acts upstream of or within, IEA
- polq (polymerase (DNA directed), theta): acts upstream of or within, IEA | involved in, IBA

GO term: double-strand break repair via alternative nonhomologous end joining
An instance of double-strand break repair via nonhomologous end joining that is independent of factors important for V(D)J recombination (as opposed to classical nonhomologous end joining). It often results in a deletion with microhomology (i.e. 5-25bp homology) at the repair junction. Among different subclasses of nonhomologous end joining (NHEJ), alternative NHEJ appears to play a significant role in the etiology of mutations that arise during cancer development and treatment.
Identifier: GO:0097681
Synonyms: double-strand break repair via microhomology-mediated end joining
Parent terms: is a double-strand break repair via nonhomologous end joining
